Organism: Canis lupus familiaris
Source: Gene Ontology annotations
Aspect: biological process
Evidence codes: IBA biological aspect of ancestor; IEA electronic annotation

Genes annotated directly: involved in, IEA (10):
SOX13, WNT4, SHH, WNT10B, PROX1, NOTCH3, WNT9B, WNT7B, WNT3, SOX5

Genes annotated directly: involved in, IBA; IEA (22):
SOX6, WNT7A, WNT9A, WNT8A, GATA2, GATA3, WNT5A, WNT6, WNT8B, GATA5, PRDM1, GATA1, WNT2B, GATA6, WNT1, WNT3A, WNT10A, WNT16, WNT11, GATA4, WNT2, WNT5B

Further genes annotated to more specific terms (67):
TBR1, ATOH7, PDPN, TCF7L2, SMAD4, TBX15, CHRD, CTR9, ATOH1, MTOR, JAG2, TBX4, TBX10, TBX21, EDNRA, ASCL1, POU3F2, TBX18, TBX5, RTF1, SCART1, LEO1, FOXN1, IHH, DHH,
ACVR1, ARHGEF2, APC, GSC, TBX19, TBXT, RAB10, ISL2, SH3PXD2B, TBX2, TBX20, EPOP, TBX6, MGA, PAF1, TOX, PRDM12, LY9, ISL1, EPAS1, DLL4, SIX2, FOXI3, SOX17, MYL2,
EOMES, TBX3, POU4F1, EDN1, TBX1, NOTCH2, CTSV, IL6, BATF, OLIG2, DOCK7, APC2, SOX9, RARA, MESP1, MNX1, A0A8I3Q4C9

GO term: cell fate commitment
The cellular developmental process by which a cell establishes the intrinsic character of a cell or tissue region irreversibly committing it to a particular fate.
Identifier: GO:0045165
Parent terms: is a cellular developmental process; part of cell differentiation
Child terms with annotated genes: cell fate specification (36); cell fate determination (4); osteoblast fate commitment (1); T cell lineage commitment (10); mesenchymal cell fate commitment (1); glial cell fate commitment (1); eosinophil fate commitment (2); muscle cell fate commitment (4); cell-cell signaling involved in cell fate commitment (1); myoblast fate commitment (2); neuron fate commitment (15); stem cell fate commitment (4); asymmetric neuroblast division (3); cell fate commitment involved in pattern specification (2); cell fate commitment involved in formation of primary germ layer (7); cardiac cell fate commitment (6); epithelial cell fate commitment (5)
